# regulation of DNA-templated DNA replication

Organism: Macaca mulatta
Source: Gene Ontology annotations
Aspect: biological process
Evidence codes: IEA electronic annotation

Any process that modulates the rate, frequency, or extent of DNA-templated DNA replication, the process in which new strands of DNA are synthesized.

Genes annotated directly (1):
- CDT1 (chromatin licensing and DNA replication factor 1): involved in, IEA

Further genes annotated to more specific terms (25):
AGER, AICDA, ATRX, CDC7, CIZ1, DACH1, DBF4, DBF4B, DYNLL1, E2F7, E2F8, FBXO5, GMNC, GMNN, INO80, KAT7, LIG3, MCIDAS, METTL4, NUGGC, SSBP1, TICRR, TIMELESS, TIPIN, WRNIP1

Identifier: GO:0090329
Synonyms: regulation of DNA-dependent DNA replication
Parent terms: is a regulation of DNA replication
Regulates: regulates DNA-templated DNA replication
Child terms with annotated genes: regulation of DNA-templated DNA replication initiation (8); regulation of DNA endoreduplication (3); regulation of nuclear cell cycle DNA replication (9); regulation of mitochondrial DNA replication (3); negative regulation of DNA-templated DNA replication (7); positive regulation of DNA-templated DNA replication (10)
